Organism: Mus musculus
Source: Gene Ontology annotations
Aspect: biological process
Evidence codes: IEA electronic annotation; IMP mutant phenotype; ISO sequence orthology

Genes annotated directly (3):
- Pth1r (parathyroid hormone 1 receptor): involved in, IEA; ISO
- Gnas (GNAS complex locus): involved in, IMP PMID:26307011
- Pth (parathyroid hormone): involved in, IEA; ISO

GO term: renal phosphate excretion
The elimination of phosphate ions from peritubular capillaries (or surrounding hemolymph in invertebrates) into the renal tubules to be incorporated subsequently into the urine.
Identifier: GO:0044722
Synonyms: renal phosphate ion excretion
Parent terms: is a renal tubular secretion
